infantile myofibromatosis
Homo sapiens, Alliance of Genome Resources disease annotations

A connective tissue benign neoplasm that is characterized by the development of benign tumors in the skin, striated muscles, bones, and in exceptional cases, visceral organs.

Identifier: DOID:0080109
Synonyms: CGF; congenital generalized fibromatosis; juvenile myofibromatosis
Parent terms: is a connective tissue benign neoplasm; is a Myofibromatosis
Child terms with annotated genes: infantile myofibromatosis 1 (1); infantile myofibromatosis 2 (1)
Evidence codes: IEA electronic annotation

Associated genes (1):
- PDGFRB (platelet derived growth factor receptor beta): implicated via orthology, IEA based on Pdgfrb (Mmu)

Further genes annotated to more specific terms (1):
NOTCH3
